Disease: Aland Island eye disease
Species: Xenopus laevis
Database: Alliance of Genome Resources disease annotations
Description: An eye disease characterized by fundus hypopigmentation, decreased visual acuity, nystagmus, astigmatism, myopia and defective darkness adaptation and has material basis in mutation in the CACNA1F gene.
Identifier: DOID:0050630
Synonyms: AIED; Forsius-Eriksson syndrome; Forsius-Eriksson type ocular albinism; ocular albinism, type II
Parent terms: is a X-linked recessive disease; is a retinal disease; is a Albinism
Evidence codes: IEA electronic annotation

Associated genes (1):
- cacna1f.L (calcium channel, voltage-dependent, L type, alpha 1F subunit L homeolog): implicated via orthology, IEA based on CACNA1F (Hsa)
